Organism: Drosophila melanogaster
Source: FlyBase phenotype annotations (phenotypic class, or the anatomical structure affected)

Genes whose perturbation gives this phenotype (1):
- Diedel (diedel): Diedel<Δ1> PMID:35522719

Phenotype: adult hindgut muscle cell
Muscle cell of a muscle of the adult hindgut.
Identifier: FBbt:00110919
Parent terms: is a adult visceral muscle cell; is a hindgut muscle cell; part of adult hindgut
